microRNA set: positive regulation of epinephrine secretion (GO:0032812)
Species: Homo sapiens
Database: miEAA, GO Annotations indirect mature

microRNAs (1):
hsa-miR-335-5p
